NURSA Protein-Protein Interactions
Organism: Homo sapiens
Source: Harmonizome
Protein-protein interactions inferred from membership in complexes

CDK11A (SAP30BP; SAP30 binding protein.  (NCBI Entrez Gene Database, 29115))
EXOSC3 (ZFC3H1; zinc finger, C3H1-type containing.  (NCBI Entrez Gene Database, 196441))
TYW3, ARCN1, MOCOS, POLL (CUTA; cutA divalent cation tolerance homolog (E. coli).  (NCBI Entrez Gene Database, 51596))
NSUN4, TRA2A, CCDC25, PIK3CA (SERPINA12; serpin peptidase inhibitor, clade A (alpha-1 antiproteinase, antitrypsin), member 12.  (NCBI Entrez Gene Database, 145264))
TUBA1A (RPL23AP5; ribosomal protein L23a pseudogene 5.  (NCBI Entrez Gene Database, 729480))
RELA, TFG (C12ORF10; chromosome 12 open reading frame 10.  (NCBI Entrez Gene Database, 60314))
RFXAP, RFX5, RFXANK, NF1, CLPP, RABEP2 (RFX7; regulatory factor X, 7. RFX7 is a member of the regulatory factor X (RFX) family of transcription factors (see RFX1, MIM 600006) (Aftab et al., 2008 [PubMed 18673564]).[supplied by OMIM, Mar 2009] (NCBI Entrez Gene Database, 64864))
ZBTB21 (CYFIP1; cytoplasmic FMR1 interacting protein 1.  (NCBI Entrez Gene Database, 23191))
BRCC3, BABAM1, TRIM39, DRC2, COX4I1, MTMR2 (FAM175B; family with sequence similarity 175, member B.  (NCBI Entrez Gene Database, 23172))
FN1 (KIF15; kinesin family member 15.  (NCBI Entrez Gene Database, 56992))
KCTD1 (KCTD15; potassium channel tetramerization domain containing 15.  (NCBI Entrez Gene Database, 79047))
C17orf75 (FAM91A1; family with sequence similarity 91, member A1.  (NCBI Entrez Gene Database, 157769))
THEMIS (PHLDB1; pleckstrin homology-like domain, family B, member 1.  (NCBI Entrez Gene Database, 23187))
CBLL1, VIRMA, WTAP (ZC3H13; zinc finger CCCH-type containing 13.  (NCBI Entrez Gene Database, 23091))
EHMT2, EHMT1 (WIZ; widely interspaced zinc finger motifs.  (NCBI Entrez Gene Database, 58525))
INPPL1, PPFIBP1, ARSG (KANK2; KN motif and ankyrin repeat domains 2.  (NCBI Entrez Gene Database, 25959))
PLOD1, COLGALT1, PLOD2, ATXN1L, CCDC18, PHF10 (AHNAK; AHNAK nucleoprotein.  (NCBI Entrez Gene Database, 79026))
MTA1, MTA3, MBD2, MTA2, MBD3, GATAD2A (GATAD2B; GATA zinc finger domain containing 2B.  (NCBI Entrez Gene Database, 57459))
KLC2, KLC1, KIF5A (KIF5B; kinesin family member 5B.  (NCBI Entrez Gene Database, 3799))
AFG2B, CINP (SPATA5; spermatogenesis associated 5.  (NCBI Entrez Gene Database, 166378))
ELP4 (ELP6; elongator acetyltransferase complex subunit 6.  (NCBI Entrez Gene Database, 54859))
PTBP2, ATR, SLC46A3, BANP, ZYX (XPO4; exportin 4. XPO4 belongs to a large family of karyopherins (see MIM 602738) that mediate the transport of proteins and other cargo between the nuclear and cytoplasmic compartments (Lipowsky et al., 2000 [PubMed 10944119]).[supplied by OMIM, Mar 2009] (NCBI Entrez Gene Database, 64328))
GEN1 (FAM122A; family with sequence similarity 122A.  (NCBI Entrez Gene Database, 116224))
CSNK2B, CSNK2A1, EIF3J (CSNK2A2; casein kinase 2, alpha prime polypeptide.  (NCBI Entrez Gene Database, 1459))
PLS1 (DNAH3; dynein, axonemal, heavy chain 3.  (NCBI Entrez Gene Database, 55567))
FLACC1, LOC100130283, SYNE1, DNAH5 (C20ORF195; chromosome 20 open reading frame 195.  (NCBI Entrez Gene Database, 79025))
C4A (RAB10; RAB10, member RAS oncogene family. RAB10 belongs to the RAS (see HRAS; MIM 190020) superfamily of small GTPases. RAB proteins localize to exocytic and endocytic compartments and regulate intracellular vesicle trafficking (Bao et al., 1998 [PubMed 9918381]).[supplied by OMIM, Mar 2009] (NCBI Entrez Gene Database, 10890))
PKP1, SYNE1 (ARHGAP1; Rho GTPase activating protein 1. This gene encodes a member of a large family of proteins that activate Rho-type guanosine triphosphate (GTP) metabolizing enzymes. The encoded protein contains a SRC homology 3 domain and interacts with Bcl-2-associated protein family members. [provided by RefSeq, Aug 2012] (NCBI Entrez Gene Database, 392))
IRF2BP1 (IRF2BP2; interferon regulatory factor 2 binding protein 2. This gene encodes an interferon regulatory factor-2 (IRF2) binding protein that interacts with the C-terminal transcriptional repression domain of IRF2. Alternative splicing results in multiple transcript variants encoding distinct isoforms. [provided by RefSeq, Jul 2008] (NCBI Entrez Gene Database, 359948))
TRIOBP (UACA; uveal autoantigen with coiled-coil domains and ankyrin repeats.  (NCBI Entrez Gene Database, 55075))
